# CREB1 20920259 CHIPSEQ GC1SPG MOUSE

Organism: Mus musculus (genes given as human orthologs)
Source: ChEA3, literature ChIP-seq library
Content: genes bound by the factor in one published ChIP-seq study

Putative targets (2671):
TMEM92, SNX17, PRR11, PARVA, EXOC6B, ZFR, MTHFD1L, HTATSF1, JMY, MOGAT1, SLC39A3, COQ5, BDP1, ARFGEF1, OTUD6B, MRGPRF, DGAT1, CAPG, ORAI1, CNOT9, TATDN1, RPS29, H4C11, SLC25A1, PGAM1,
FKBP2, PRKACA, DUSP14, PEX1, MBIP, SERPINB13, SLC39A11, SMTN, BLOC1S4, GEMIN6, RPL10A, SARAF, MRPL16, H3C10, EIF5A, ACBD4, ABT1, HSPE1, TOR1AIP2, MACROH2A1, SLC30A9, BAIAP2L1, LMAN2L, NPAS4, DRG2,
LAYN, TBC1D10A, GTF2H4, SACK1H, CCNF, TXNL4B, SALL4, PLRG1, TRPM3, TUBA1C, USP19, WHRN, PANK4, CRTAC1, UBC, TSPO2, HACL2, RAB11FIP5, HPS5, MUS81, NAB2, HERPUD2, GBF1, DHX40, ZDHHC4,
POLN, TMEM198, GPR84, CEMIP2, IFRD1, RAB11FIP4, NFX1, CNNM1, NTAQ1, MAPK8, ZCCHC9, ERP44, BLOC1S5, RAB5A, MPPED1, AASDH, GARNL3, RPL21, HECTD2, ITM2C, BOLA3, LARP7, PJA1, BTG2, PROC,
TOB2, PTF1A, TGOLN2, MCOLN2, UFD1, HNRNPH1, SELPLG, CORO1C, BRAF, PPP1R16B, BACH2, RPS19, CARD10, EHD1, MRPL50, ALK, SRC, KDM6B, SRSF11, ACO2, SRPK1, SEMA4C, UBE2B, SYT7, TRIM45,
KCNAB2, GLP1R, NAGK, RBM18, METTL14, TAX1BP3, ADAMTS20, PRKAB1, KCTD20, MRTFA, RFX1, WDR18, NOL4, GLO1, NUP98, LMBR1, SMYD4, RPRD1A, HPS6, CCIN, GLIS3, PLEKHA1, FBXL20, CLCF1, APPBP2,
DNAJB11, TIMM44, PWP1, CBX5, CRY2, LRP11, RETREG3, TMEM237, DLGAP3, GRB2, PTP4A3, PLK4, GMFB, TBCD, ATP5F1D, STK38L, WSCD2, ASPM, RCCD1, PPP1R27, MCRS1, PAMR1, NRAP, EIF4EBP2, EIF3I,
BOD1, GAA, NR4A1, DRC10, PEX10, DCAF11, MRPL28, HMGB1, PPP2R2D, WDR74, DNAI4, ARF3, PRPF40A, HOMEZ, IMPA2, JUP, MTHFD2, RPL37, GRID2IP, RBPJ, CRMP1, ACTR5, RAP2A, BRD2, HPSE2,
PDZRN3, TSC1, PLEC, ACACB, PDLIM4, DNAJB6, EPN1, BCL6B, HSPA4, ALKBH5, TIPE1, DPP3, MANBA, RUNX1, NPDC1, RBL1, REEP6, PNKD, SLC31A2, YTHDF3, ERCC6, CCNL1, RFX5, POM121, ADCK5,
DDX56, TRMT112, TBKBP1, FAM131A, ENTPD6, CTNND2, AFAP1L2, CORO7, TRPC4, YEATS2, MRPS17, RELT, ITGB3, B4GALNT2, UQCRQ, CPT1A, IDI1, NR2C1, PIAS4, SUPT5H, AQP5, NPHP1, SNRPA, CHD2, KIF17,
DNAJB4, TWNK, WDR44, PRPF4, EIF4B, XKR7, ANO6, RNF141, WWC1, BTF3, SRSF5, PJA2, TTC19, HAUS6, ARHGAP8, PELI1, FZD7, TMEM39A, DCUN1D4, FBF1, GIPC1, PPP1R15B, TAF2, TRPC4AP, KCP,
PABIR1, SCRIB, STK16, INPP4A, SLC25A53, DAPK3, SYT2, KCNQ2, ARL2, TEF, NSF, MDC1, RPS27, MIGA2, YJU2, PAXIP1, FRMD5, SETX, UBAP2, RRP7A, MAP3K7, PEX5, OXCT1, VCP, BBS5,
NAA40, DBP, MYH1, HERC2, KIF18A, PTEN, FAM111A, SSR1, CIRBP, PRPF8, RPP30, PCNT, ZRANB3, DDX59, ARHGEF9, POGZ, COPG2, NEK11, ATCAY, HOXB9, BSG, PTPRJ, UTP3, DTYMK, DPYSL5,
HJURP, KATNA1, ACAD9, GTF2E1, ADIPOR1, AGO2, STK11, GTPBP4, TIMM22, SLC16A13, ONECUT3, SHARPIN, GXYLT1, MAFF, GTF2F1, AMN1, CRLF2, VDR, FBXO48, RRN3, SKIC8, FCGRT, MCM5, AACS, TNRC6B,
ITLN1, RAP1B, ING5, FMN1, DUSP23, LMF1, HNRNPA2B1, CLDND1, CCT3, OSBP, WDR1, POP4, CSTF3, KLHL15, ENY2, CLPTM1L, ERRFI1, IFFO2, HNRNPU, NFYB, OTUD5, DYNLT2B, ASAH1, SFT2D1, ISY1,
MAPK7, KLF2, PCBP2, AAAS, NEUROD4, GLP2R, CALM2, DOCK5, RASSF1, SRRT, ABHD16A, NCAPH2, OMG, ZFTRAF1, PCMTD1, GAN, MLLT1, GSDMD, ZFAT, MSH2, UNC50, PARVB, ZMIZ1, RAB3GAP1, LAMA3,
SLAIN2, FAM174A, COBL, SP1, RPL26, KIF15, IQSEC1, FRZB, GNB2, SPCS3, FTH1, SCAF1, DCAF1, SIGLEC1, BDNF, SLC25A16, KDM4B, GPRC5D, MTERF1, TOMM40, SLC28A2, DVL2, SH3PXD2A, ATF1, NR6A1,
ABHD5, GLI2, SUFU, ATP2A3, ULK2, CEP78, DDX42, BAG6, PRRC2A, SMNDC1, NPAT, TAB1, MYL6, ABLIM2, JUND, MTHFD2L, MICALL1, TXNDC9, BTBD9, PON3, NUP50, NDC80, SH3BP5L, LRRIQ3, JARID2,
TMEM183A, FLNB, PSME4, FBXO38, SAP30BP, TNFRSF21, ABI2, QDPR, ZBED4, DUSP7, FAH, IL5, NDRG1, TAX1BP1, CYRIB, H2AC25, ING1, UNC5A, PABPC1, RASSF2, ACVRL1, CDH4, GAR1, EHF, NUP54,
SEMA5A, CHMP7, ATAD1, ATAD2, GTPBP2, CLASP2, COL17A1, GSPT1, SDHB, CHMP5, TUT1, AFAP1, KSR2, GALNT11, TOP2B, SLC2A5, RPL34, NOP53, KLHL26, ZC3H18, KCNIP4, EPHA2, TMEM214, PIP4K2B, NKIRAS1,
GIT2, DNAJB9, CSNK1E, TYSND1, RELN, GSK3A, SLC35E1, CENPN, LENG8, TYW1, CAMTA2, RFK, GPR146, PRPF38B, CD164, ZDHHC13, SLC25A3, GCNT1, MID1, ABTB2, UBE2S, NOL6, FBXO4, HDAC11, ZDHHC24,
TTC14, LSM11, CYTH3, NR4A2, GATAD2A, SMC4, CALR, KCNQ5, SLC25A4, PRAMEF8, MMP9, SNHG14, PNPLA3, SREBF2, SAMHD1, NIFK, FASTKD4, UHRF1, ATG7, ABTB1, PFAS, DSCAML1, DOK7, GRAMD4, CORO6,
RAB2B, RAD54B, ZBTB5, YTHDC1, VSTM2L, DEF6, CANX, PHYKPL, ZWINT, MED9, KRT77, ZCCHC17, JAK1, VPS4B, FBXO42, PTRH1, TIMM17A, NPTN, CLK1, SLC19A1, ITSN1, PPP2R5A, ZBTB7A, TESC, NT5C2,
ANO2, NUP133, ZFP91-CNTF, MGA, KDELR3, STIP1, ELL2, PPP1R9B, RAB21, BMP7, TMPRSS6, TAF6L, EIF2AK1, PCIF1, SPTLC1, RBPMS2, MTSS1, TSG101, RIPK4, EIF2D, BRPF1, ANKS1A, SCYL2, KPNB1, MAP3K11,
MRE11, TESK1, PRR7, NDUFS6, ZFAND2A, CUEDC2, AZIN1, RBM4B, BRF1, PPM1E, MKKS, ERAL1, ATP6V0C, SCG2, CLCN3, RPS11, ADAMTS3, DESI1, ZNG1A, DDX5, UMPS, PPIL4, ZFR2, OXT, RBFOX2,
BTG1, ANAPC2, TUBA1A, DLGAP2, MYH10, PLK3, IER2, RMND5A, TIAM1, MED21, PKP1, CHKA, SLC11A2, TMEM60, CASTOR2, CASS4, RAB11A, OAZ1, CYB5R4, CACNB3, PTPN1, SCX, NAGA, BMP2K, PACRGL,
POLR1F, AMACR, CCDC137, NOS2, CDC14B, YY1, ATF2, RPL24, SORCS1, CNNM2, USP53, TNFRSF12A, ARHGEF17, NUDCD2, CCM2, RANBP6, XPOT, CROCC, SIDT2, SOX10, CDC6, OLFM2, SF3B5, RPP25, LHX1,
ARHGAP21, DOCK8, RNF4, CHMP4B, PHF10, TSGA10, CRELD1, DNAJB2, MXD1, ANKRD9, GOSR1, ITPKC, ZNF292, CSE1L, EVI5, PHF20, KIF5C, POLR1B, UBL3, MRPL18, CD2BP2, CNN1, CCDC134, HMGCR, TLE6,
GLS, TBC1D15, AMD1, TSPYL1, FOS, P4HB, SLC3A2, NEURL4, ZFPL1, RPL9, SRSF2, SLC32A1, OCEL1, MAP2K4, STK32B, FASTKD2, PPP6C, RNMT, H2AX, KNL1, WNT8B, TPP2, CEBPB, CCDC88A, CYP51A1,
LENG9, R3HDM1, ID1, EHBP1L1, CDK13, DNAJC13, PRKACB, PTPMT1, GSK3B, OSGEPL1, TVP23B, ZNHIT3, ACTR6, ZC3H7A, UBR4, PSMB1, PPM1A, GTPBP10, RBFOX1, KMT2B, UGDH, YIF1A, UBE2V1, CBR4, SCPEP1,
STX4, EXOSC7, NFATC2IP, FBLL1, ELMO2, CNTNAP2, LDHA, CCDC47, SUGT1, PSD, RFX2, BAP1, MYO16, NUDT15, CDK10, ARRDC1, CTF1, CREM, GALNT9, ACAP2, SUPV3L1, ACLY, SIK1, NDUFA6, PXMP4,
SUV39H2, WDR45B, KANK1, MDH1, PEF1, MAF1, STAU1, PAK1IP1, BUD23, NFXL1, SULT4A1, KL, HNRNPA0, PLEKHA6, GTF2H3, EXOC2, EXOSC9, UBE2C, MFN2, SERINC3, PIGF, USP38, IFT52, EPHA8, HSD11B2,
RRM1, NFKBID, MRPL4, EIF2B2, TAF11, ABCE1, WDR53, SNAPC1, FOXD1, ERCC5, MEX3C, ZFC3H1, TMEM14C, GDF15, DCK, CISD2, SYNGR2, TFDP2, EIF4A2, SNX21, MDN1, HYOU1, ABCB11, UBALD2, RPL3,
CMTM6, USP25, CPNE8, COL9A3, ARFGAP1, EIF2AK4, ANKRD54, WEE1, LIPA, SLC41A2, CTNS, GPR155, DOP1A, CREB1, IRGQ, B4GALT3, RRP1B, DUSP4, FAM114A2, CLASP1, ANKRD33B, PPP1R10, ABCB4, BCR, PIK3R1,
NUP160, YJU2B, CREBZF, CCN1, RASGRF2, CHID1, MEGF8, GRPEL1, COQ7, MCCC2, PRNP, DSTYK, RAB40B, TCF7L2, FKBP7, DDX50, STRAP, TMEM184B, TIMM9, UBE2J1, SDHC, HIC1, CCDC93, MCM4, TMEM218,
TLE4, CBFA2T2, MAD1L1, RAD17, NOS1, PUF60, ARL4D, NDRG4, EIF3D, ZER1, SLIT3, ABHD1, TRMT61A, AGAP3, LGALS9, STK4, SULF2, SLC12A5, FYN, CREB3L1, ACTR3B, LIN7C, DRC5, DUS4L, CSDE1,
PARD6A, SSC4D, SNRPE, CDKL2, SAFB2, PAFAH1B1, RAB5B, NELFA, NAA20, CCDC28A, LIN28A, FAM135B, HK2, PPIA, DDIT4, UBE2F, MUL1, FSCN1, MRPL12, KMT5C, ZFYVE27, CDNF, SLC6A6, RAI1, MRPL55,
ESS2, RABEPK, SDK2, CRTC2, TOX2, DRC3, UBN2, PTBP1, EREG, SIN3A, RBM38, HDDC3, KRT15, SMUG1, ASAP1, POLD2, RNU12, TRIM41, WDR48, LIG3, ATRN, SEC61A1, HSPG2, ANO1, WDR4,
TARBP2, DUSP3, KIRREL1, SMOX, SMCHD1, ARHGDIA, ANKHD1, AARS2, DAXX, PKD1L2, TIPRL, NEK1, ATRIP, MASTL, JADE2, CTCFL, ATG16L2, PIGP, CNOT10, DDIT3, CCNC, JAZF1, IPO11, FICD, ING4,
HNRNPUL1, EMP3, UBTF, SNAP25, WDR90, PLB1, B3GNT2, PPP4R3A, AGBL5, DDX31, SKIL, THSD4, PPP2R5B, HAUS5, FOSB, CCDC9, NPM1, NIPA2, ASB1, ELOVL5, METTL1, KAT8, IZUMO1, ZFAND2B, MYO19,
MAP1LC3A, TEC, UQCRFS1, MNT, PRUNE2, GCC1, NDUFV1, TAC4, ERICH1, NEMF, GNA12, CDKN3, KMT5B, POLR2A, SNRPG, ZCCHC2, ADAMTS5, DUS1L, EPRS1, BRCA2, TRA2B, VMA22, CPNE1, FCHSD2, CDH10,
PITPNA, POLL, PHF20L1, PPP2R2A, PSMB8, UQCRC2, STXBP4, DPM1, TMED4, DXO, SENP2, CSNK1D, DLGAP4, POLB, CALCOCO1, LZTS2, KDM2B, PLOD3, MLXIP, FANCD2, LIPE, ATL2, EPHA4, PDE1B, CENPQ,
NDUFB2, AP1G1, BNIP3L, SEL1L, PPP1R16A, ARHGAP28, UNC5B, IFT140, CD2AP, CAD, TMEM182, NFKBIB, YIPF5, GPRC5C, GCN1, CASZ1, NUDCD3, NECTIN4, MCTS2, SATB1, SPAG4, KLHDC10, ERI3, SEZ6L, MRM3,
XPO1, UBALD1, LYST, MINK1, TGFBRAP1, PMVK, RIOK2, XRCC3, MCM3AP, H4C8, ALDH6A1, MTMR4, RHOBTB1, NSMCE3, SEMA3B, TJP3, ZWILCH, AMDHD2, UBE2O, SLC1A4, DENND10, PPIG, TWF1, CPSF7, AIMP2,
PTPDC1, NUAK2, ORC5, EIF2S2, DALRD3, PIK3C3, ERCC1, NSMCE2, GMNN, NME1, PRR15L, CDC34, SLCO5A1, PSMD3, SLC27A1, SREBF1, EEF1A2, CASP8AP2, GPR179, PPARD, CCT4, RBMS3, ATP5PD, N4BP2L2, UBXN4,
GMEB2, LCT, DHPS, PCNP, RAB11FIP3, NFKB2, NOP14, ELFN1, ACTR3, PHACTR1, LONP1, TRMT2A, LHFPL4, ECD, TAOK2, IL15RA, GEM, HIC2, SYK, SPOCK2, TM9SF3, TFDP1, RBM15, CCNA2, TRIP6,
ATG9B, SOCS3, TFIP11, SLC39A13, ADGRB3, EEF2, RING1, TPD52L2, PRPF31, RRP1, RNFT2, CRHR1, NFE2L1, COL13A1, HNRNPA3, ASPHD2, RPS16, MYO15A, PTOV1, LMBR1L, RNF7, TXN2, RPLP2, FBXL6, AKIRIN1,
LTC4S, SWAP70, BCO1, SLC75A1, DAP, U2AF1L4, NUDT19, BUB1B, RPUSD2, VAMP3, CASP3, XBP1, PTPRK, RBX1, BCAT2, DENND3, GPHRB, SND1, SCRT1, MELTF, WBP4, EGF, PAWR, CLIP1, RPS6KB2,
SLC39A14, CHKB, COX10, CCDC86, TMTC2, HPS1, ISCU, TNS2, GAK, ZMAT5, ST3GAL1, CEP55, COQ8A, PRPF38A, STMN2, KIF2C, MAP2K1, SLC35F5, SLC25A25, DDX49, SH2D3C, UBAP1, TAS1R3, MDH2, CSRP1,
EXO1, PTPRT, HDAC5, NPPB, RAB8B, XPNPEP1, DUSP1, NRBP1, TRAF7, IFT27, RPS9, PPP6R3, POLR2K, NCAPG2, PRDM9, RCE1, PDE4DIP, CUEDC1, KRT14, TMEM147, NOP58, PSMB6, IK, FAU, MAP3K14,
IFRD2, MRPL21, ENPP5, ALG10B, GLI3, TESMIN, POLG, XIRP1, MRM1, STIM2, RMDN3, EXD2, CCDC138, ADNP2, DDX52, REL, EBF3, TSPYL4, PSME3, ZCWPW1, BMF, ESPN, QTRT2, PNN, NF1,
APLF, DOK1, MRPL2, CCNL2, FBXW2, ANXA6, TPR, PDE4A, SGF29, TBC1D7, USP48, PDXK, UVRAG, AP2B1, MAPK8IP2, MDM4, CLCNKB, TULP4, BLVRA, HINT3, KIF1B, MECR, ZSWIM6, MZT2B, VPS37C,
RPS13, SRSF6, PCID2, ALDH18A1, HNRNPM, MEF2D, RPL37A, ACTG1, NDUFA10, ARFGAP3, FBL, CHAC1, SLC71A1, KCTD11, SAMM50, AP2M1, CIT, COPZ1, MAT2A, TMEM219, ATG16L1, LETM2, S1PR2, LARS2, ZC3H13,
ARPC4, TXNRD2, YWHAZ, MAPK1, ADPGK, SYN3, GTPBP1, HAGH, MYBL1, LARP4, MPZL3, SAP30, PIK3IP1, PLEKHA4, RAB1A, SAV1, MRPL34, CANT1, FRAT2, JMJD6, SLC38A12, OSBPL9, SLC25A29, TPT1, MAGOHB,
RUNDC3A, OSGIN2, IDH3A, HSPA8, TCIRG1, HEXD, SCO2, CH25H, DLD, MAP2K3, ANKRD11, CEBPZ, SLC61A1, FBH1, CTTNBP2NL, TBP, VTCN1, CLCNKA, TACO1, ATXN7L3, TMBIM6, PTP4A1, CELF6, DCTN3, SP100,
NCAPH, ERGIC1, CACNG3, PRKAG2, EIF4A3, ACOX3, UNK, FADD, CAMSAP1, NANOS1, RBBP5, JOSD2, ZFP41, DRD2, BRMS1, SEC14L1, ADCK2, TOPORS, GTF2H5, SLC7A6OS, MCU, HAUS2, DQX1, DDX10, CIRSR,
GPBP1, PDCL3, ASPH, TYW2, KRR1, MCM7, PAF1, RABAC1, TLE2, GK5, LARP4B, SLC38A10, KIF21B, DLG4, NAV1, HNRNPDL, AHI1, PITPNM3, CPSF6, DLEC1, PTMS, DIP2B, TNPO3, KNTC1, MAP3K10,
GNGT2, FAM117A, ZFP91, MYADM, WDR70, WNT10A, RAP1GAP2, APOA1, USP32, WDR43, SECISBP2, MED20, PLEKHH3, MEN1, PGRMC2, E4F1, COQ10B, HRH3, SLC35E4, CDK18, CHKB-CPT1B, SPAG7, FAR1, ERI1, CDC42EP1,
EGR1, AHSA2P, SFXN3, LANCL1, RANGAP1, CCN2, L2HGDH, SESN2, SNAPC5, ETV3, PCED1B, GALE, LRGUK, FGFR3, HTT, SEC23B, ANP32E, HDHD3, NXT1, SPEM1, C3, APTX, SVOP, NABP1, EIF2AK3,
PAPSS1, ASIC2, IFT20, RFX3, TROAP, SRRM2, ADGRB2, RPRD1B, ADRA1D, CSRNP2, NECAP1, ABCF1, FN1, ZSCAN22, L1CAM, RPLP0, HEXIM2, GNA11, CLTC, DDX54, VPS37B, PDCD11, CDC5L, NAT10, PAIP2,
PCF11, PHLDA3, BOP1, CNOT7, TUBGCP2, MYO18A, B3GAT2, AKAP9, SLBP, MAML1, RHEB, GALNT10, PASK, MLEC, DROSHA, MYO3B, BANP, NOC4L, NCF4, GALR3, PIGO, DNTTIP1, KCNH8, MAPKAPK2, MAN2B2,
KMT2C, PREB, PTPRA, TRIOBP, AFG3L1P, CCND3, CDC42, RPL32, CENPE, ATP1B2, KLF10, CADM3, STAC2, CRHR2, RIDA, TRAF4, WASF1, HSP90AB1, BICDL1, ZCRB1, CRKL, AHCYL1, ITPRIP, OTUD4, PLXNB2,
PPP1R3C, GLRA1, NME3, ARF6, BRD1, COG1, TOB1, CEBPG, AP2A1, SRSF3, ARF4, CFDP1, KLHL12, ANKRD13C, NEK7, PKN3, VPS25, UBN1, OGDH, RELB, ABCF2, ADO, TBC1D10B, TCAF1, POLA2,
BCL2L13, HDLBP, KRT86, NAT14, GLDC, SOCS7, OPA3, NLE1, DHRS7B, FBXO32, RABGAP1, SSU72, PTPN3, NSRP1, SRRM1, HRAS, ISCA1, MAEA, GRWD1, TMEM86A, ALDH3A1, CCNE1, DACT3, ZNF496, CXXC1,
ARID5A, RALGAPA1, MAFK, GUF1, GLE1, HECA, MYOF, MECOM, ANKRD40, CBX8, RACK1, SPATA2, CNPY3, BECN1, PELP1, HMGN1, RPL18, DDX21, FIZ1, RPL27, ETFRF1, SNF8, RTBDN, ARAP1, CACNA1I,
ATAD2B, MEPCE, NDUFB6, TMEM222, PPM1D, SP2, POGLUT2, RNF169, MAF, DPH6, HOXC10, USP49, PDE8A, MYH7B, SEMA4G, AASDHPPT, CTSZ, ENSA, PRR16, SLC25A39, LHX3, TEAD1, PLEKHF2, RPTOR, CCDC3,
CNOT1, BTAF1, SEM1, DDB1, VRK3, DNAJB5, WBP2, RTEL1, SHQ1, PTPRS, CHST12, INPP5A, ABCG2, CUX2, CCNG1, PRKCSH, MBD6, PGA5, SNU13, MAPK8IP1, H3-3B, CRK, VGF, NANS, DNMBP,
SPRED2, TRIM7, LCORL, TACC3, SLC2A1, FDFT1, ATE1, MYO18B, KLHDC4, RRS1, NDEL1, DIDO1, NOLC1, SKP1, DSN1, UMODL1, OTULIN, STAC3, BLOC1S6, RPL19, SCLT1, RPRD2, RMRP, TRIAP1, ATP2B2,
ZFYVE1, DLX6, ELFN2, DOLPP1, OSBPL2, OSBP2, RNASEH1, DEF8, SLC25A36, EFCAB6, PRLR, CCNK, PLXNB1, NFIL3, KCNK3, PLK2, LPP, PPP4C, FBXO33, ARF1, CPSF1, ODF2L, MTTP, DUSP5, ICE2,
WDR59, ELOC, RAB18, RCHY1, EPPK1, HBS1L, ETNK1, GOLPH3, RNF5, SLC22A5, EFR3A, GPAM, SIRAL2, AARS1, TELO2, PLAA, MYC, AGFG2, NARS2, TLE3, TMEM9, TTPAL, CALU, PPAN, SEC24A,
WBP11, TTC1, RAD51C, CDH13, TRRAP, PSKH1, NDUFS7, CYTH2, NEDD1, FBXO3, CLPB, ZSCAN20, RAB8A, TRAPPC9, PLEKHM1, RPL28, PNLIP, NIPAL1, PIK3R4, SHMT1, TXNDC5, IFT122, XRCC6, ATF7, MRPL37,
FOXRED1, B4GALT7, FASTK, VPS37A, LGR5, LRRC14, XRCC1, TBC1D31, TMEM107, MDGA1, SOD2, DGUOK, PPWD1, SMU1, FLRT1, UBA2, SFI1, TMEM98, AVPI1, MTHFSD, NUP153, OTOF, NELFE, H4C6, RAD51,
COX6A1, CBL, TENM2, DEPDC1, CCNT1, NRDC, TM9SF4, ITPK1, TMTC4, ILF3, ESYT2, CCDC34, SELENOK, HM13, CAMKK1, OGFR, SENP3, NUBPL, MRPL47, PTPN5, LFNG, MOV10L1, VPS18, PIK3C2A, DBNL,
GTF2E2, SPIRE2, ALCAM, ARHGAP11A, CAMLG, CCDC59, GSTCD, CEP131, TRIM26, RNF139, DVL1, CREB3L2, CDC50A, STARD3NL, TTBK2, ACTR1A, TNRC6C, EGR3, NMT1, THUMPD1, HEXIM1, DDX28, TAF4B, SMC3, TPST2,
UBE4A, THOC1, MAPKAPK5, SELENOM, VAPA, CIC, TDRD1, RASAL1, ATP5PO, GGA1, PEX12, B4GALNT4, PRKAG1, SPAG9, ATP2B1, C1GALT1, NRF1, GET1, FBXL7, PTPN11, SMURF1, SERTAD2, MANEAL, ACVR1B, SPAG5,
CHMP1B, PRKCB, PACSIN2, CTSL, CPD, STAT5A, KPNA2, MYO1C, SST, SP110, RHOB, CNBP, PRKRIP1, NTM, PSMB2, FAM53A, TEKT1, EMC2, CDK5RAP3, ACTR1B, SMARCC1, TPM4, FAM76B, AGPAT4, RPL29,
PDZD8, MED30, RAD23A, ATP5F1B, SLC9A1, RAPGEF6, ARL1, SH3TC1, NUS1, LMBRD1, CPQ, PHOSPHO1, CSNK1G2, PISD, TRMT6, LAPTM4B, XAB2, XRN1, RCL1, PARN, TMEM120B, ITGA2B, SYVN1, SPATA19, BRCA1,
SRRD, TSC22D2, NSD2, CYB5R3, PDE10A, TOP1, PCYT1A, BAHCC1, PHLPP1, ATG12, TBL3, ORMDL3, TIMM50, ANAPC4, MGRN1, WNK1, MXD4, ATG2A, RNF216, ZFAND5, CNFN, GLTP, MCM9, SOX12, SNX16,
KLHDC2, SRP68, CDADC1, RNF19A, GOLGA1, ICA1, CTDSP2, ARFGAP2, VPS13D, BBC3, ATRNL1, GDI1, NBEAL1, CNKSR3, PPP4R2, SLC38A2, UBAC1, RBM22, ZDHHC5, KCNE1, CDK3, CDK11B, MAPK13, DCAF8, U2AF1,
COX7A2L, ATPAF2, NUFIP2, DYRK3, PSPH, NEMP1, PRPH, RNF10, PARD6B, AKTIP, SRD5A3, NUB1, E2F1, RAD21, KHSRP, RAB11B, ABHD8, BCAS3, PLA2G6, RNF20, PER1, FIS1, KCNAB3, COPS8, SIAH2,
SLC6A13, ADGRF3, CDC42EP4, SNAP23, OAT, RFC1, USP30, TCP11L2, CAMTA1, GOLGA7, KPTN, TMUB2, OSTM1, SLC16A3, SMPD4, UBB, NUP42, KAT7, PGD, TRUB1, COX8A, RND1, TBC1D17, HMGCS2, CTDNEP1,
HLTF, FDXACB1, ELL, CTBP1, USPL1, TBC1D9B, SEC61G, NTMT1, UCHL5, MORF4L2, SCFD2, MLF1, CDH22, LEMD3, RALY, UQCR11, CRYBB1, UBE2W, HAS2, FOSL2, TDG, SLC16A8, ESRRA, KAT5, LTBP1,
ZNFX1, PLEKHG5, HOXB4, GINS2, YPEL4, TRIM39, FTSJ1, GUK1, OTOP2, TRPV4, UNC13A, AKAP1, ANKRD36, TTC38, ARHGEF7, ASPHD1, APLP2, TRMT5, PEG3, USP15, ISL2, GRSF1, ARL4C, HMBS, FNIP1,
IGSF9B, CASP2, NUP214, MALAT1, SH3RF3, MAPRE1, FAM76A, TMEM97, FADS2, SLC25A13, SAR1A, WDFY2, ARL5B, PHIP, TAF1D, TRIO, TCEAL9, ERLIN2, MADD, FBXW9, EIF3K, HNRNPUL2, PSMA1, TSSC4, PHF21B,
FMNL3, COQ2, TNIP2, HTR5A, EPB41L2, PRPF6, ATP9B, PTPRN, ZC3H3, NCOR2, NOTCH2, FARSA, LSM2, HARBI1, DDX17, WNT1, SGSM3, ATP5MC2, GAPDH, EXT1, ZMYM5, MTF1, NAP1L4, RSL1D1, HGS,
USP8, CHUK, UBE2N, PSMD4, EBAG9, RAD18, LRPAP1, DENND4B, ATF4, LRTM2, TEAD3, RNU11, UTP18, MIDN, ABR, BET1, CWC25, TAF7, CACYBP, TIGD3, IFT38, BCS1L, TRA2A, USP2, EHD4,
METTL2A, MIB2, PRPSAP1, MAGOH, TRIB1, ESRP1, RPL13A, THSD7B, CIAO1, CDK2AP2, PEX13, DCUN1D3, STX16, OGFOD2, COL5A1, LYAR, LRP6, POLR3E, NFASC, EIF6, USP13, VPS13B, PPP1CB, KDM4A, UAP1,
RPL27A, DHX8, RFT1, ABHD12, DHDDS, KLF7, FKBPL, FLAD1, CORO2A, CIAPIN1, SLC25A28, PAN2, TIMP3, BABAM2, TTLL9, GMPPB, NXN, FYCO1, SAP130, YIPF6, SCN8A, POFUT2, LTBP3, SLF2, NSD3,
KCNK18, ELOA, RPP38, PLXNA4, TJAP1, G3BP1, FOXO1, FRAT1, CMTR2, UBE3C, CIB4, RPS18, MUC5B, PLEKHM3, EBF1, YKT6, MED27, VPS28, KLF9, TRAP1, RFC4, MRPL10, LANCL2, FZD5, CHRAC1,
CADPS2, NFKBIZ, TAP1, KRT75, MORF4L1, MIEF1, HSPB7, ZHX2, KDM5B, TRNT1, CDC37L1, CCT6B, ZYX, HSD17B12, NUCKS1, SNRPC, HLF, RAE1, BIRC5, TMEM167A, MYH9, SYNE2, DNAJB12, SCUBE1, CHGA,
RAB6A, KHK, STAT3, RAB40C, CGGBP1, KIF11, CEP135, PLA2G4E, EIF4A1, RNASEH2C, CASC3, DYRK1A, KLHDC3, LRRC59, PHF12, PNPLA8, B2M, NAV2, ADNP, PICK1, NEU1, MYNN, MUC19, HRK, WDR5,
UFSP2, RUMY1, VEZF1, DNAJB1, SPRYD3, WSB1, RRP12, MAP3K9, TMCC2, DCUN1D5, MAP1LC3B, ABCG1, UHRF2, ABCB8, LYRM7, AATF, INTS3, ABCB9, PPP1R11, PEX3, STX18, HOMER1, WT1, SLC4A11, OXR1,
DIMT1, UBQLN1, CNTROB, PDP2, AGAP1, EIF3A, USP22, RBM14, DHX36, TMED2, RHPN1, GHITM, PVT1, PCNA, GOSR2, ALAD, RNPS1, FAM184B, AFTPH, EVPL, ADAMTS17, TCF25, HINFP, TBC1D23, ATF6B,
CPZ, ADAR, PURB, TTLL1, BCL2, PDP1, KDM2A, LIPC, LCMT1, SLC25A26, JOSD1, SLC41A1, RERE, DTX4, USP36, SMO, P4HA2, RPP14, KDSR, BICD2, PPP1R12C, FKBP11, UTP15, IFT57, THADA,
CDH23, H1-0, FLT4, STK24, TAPT1, TEX2, DHX33, COX18, CXCL5, RAB5C, SPTY2D1, ASTL, TTYH3, GTF3C2, INCENP, SGMS1, CCNJ, TBXA2R, LGALS1, GDNF, ANKRD17, ING3, TRIP12, MPV17, ACTB,
COL15A1, TUBA1B, LSM12, HACD2, SRP19, ETNK2, OVCA2, GFRA1, RXFP1, NUP155, RETREG1, GGPS1, ATL3, ANAPC11, AXIN1, FDXR, ALS2, RAI14, IMMT, IGFBP6, ARB2A, SPOCK1, TRMT61B, LAP3, CSF2RA,
NLK, TRAPPC6A, IPO9, CEP57, GALNT7, SLC35B1, ARIH1, SLC43A2, MMD, DERL2, NFKBIE, TBC1D22A, RHEBL1, RPL13, EFL1, SGO2, SLC46A1, NAPA, PARD3B, TOPBP1, ALKBH3, SOAT1, AMOTL2, SP3, SLC25A33,
RNF41, FADS1, PPP2R5C, SLC8A3, COPS5, PPP2CA, TTLL5, FAHD2A, NECTIN2, C1D, EEF1D, GDI2, PIGG, DDX27, ZSCAN21, IFT172, LMTK2, OCIAD1, TMEM170B, RGS9, MYO10, FBXO47, PPHLN1, QTGAL, SLC6A12,
PLXDC1, PIGQ, SORCS2, STX5, CCNT2, LMTK1, INSIG1, DLX2, SLC31A1, ALDH3A2, IRX5, ODF2, ZFP36L2, NIPSNAP3A, ADGRL2, TEX14, NCK2, ZBTB39, ABLIM1, RHPN2, LIMA1, CCNI, FNBP4, RPS2, CACNG2,
UFSP1, FOXO3, PAPOLA, SDSL, CMTM3, NKTR, HNRNPF, TMEM165, EEF1A1, YWHAE, POLD4, TINF2, GLYCTK, FXR2, SAMD14, D2HGDH, MPC1, TTN, RAB35, TAF13, FMC1, TUBGCP6, SLC2A9, H4C1, MAPK11,
RELA, CYTH1, CPEB3, NEAT1, RAP1GAP, RNF44, MRPS28, CDK12, FEM1A, TONSL, HOXB13, CENPM, NALF1, CLK4, ZNRD2, MED6, PECR, BZW1, CERK, L3MBTL2, SCN2B, LIPN, ALYREF, DNAI3, BTRC,
CHD1, CLN8, KSR1, SPATA7, RARA, POLG2, RIC8B, LMO4, STAT5B, GPS2, PSD4, KDELR2, ITFG2, NRIP1, PRR13, SCGN, ETF1, CCDC124, IQGAP2, NOL9, TAF10, IRF1, PSMD14, HS3ST1, SIL1,
CERT1, MAP3K3, ZSCAN2, GIT1, TUBB2A, MRPS23, AHCY, YWHAQ, ATP8A2, PCYT2, LIMK1, PROM1, NUBP2, SF1, ADD1, CWF19L1, NIPAL2, HSPA5, CACNA1A, ZBTB4, HCFC1R1, PIK3AP1, NELL2, RANBP2, ERO1B,
HNRNPL, PI4K2A, DOC2B, NCAPD3, GNG7, CACNA1S, GOLGA7B, ANKFN1, YWHAG, CELSR3, RAPGEF3, CNGA3, ACACA, STX1A, AGTPBP1, RNF122, RACGAP1, PRDM4, EFTUD2, PFKFB2, MYO1B, ACSS1, MUTYH, CEP72, KIFC1,
GCDH, STT3A, PMEPA1, CDKN1A, BRIX1, DIABLO, EIF1, UBE2I, UBA6, GSTO2, GPR3, IQSEC3, PMAIP1, TNKS2, KYAT1, TOMM6, USO1, DMTF1, RGS2, PREX1, MPHOSPH6, ELK4, SEC22A, CDK5, LLGL2,
MPG, ZZEF1, FLVCR1, FOXK2, UBE2H, RPL23, RDH13, RBM42, ZFYVE28, CHGB, UBE2V2, ANKRD13B, TMEM125, ADAMTS2, TBCC, MMACHC, HDAC7, CCT2, RNU7-1, CELF4, CXCL11, LCLAT1, JUNB, SGTA, CTBP2,
PPP1R12B, USP6NL, SCAF11, MXI1, MMAB, MAPRE3, SDCBP, TASP1, PRMT1, KLF6, BCL10, MUC6, AIP, ZC3H10, NXF1, AHNAK, ATXN1L, PNPLA1, XPNPEP3, TMEM132E, MLF2
